Gene set: CLEAVAGE FURROW
Species: Homo sapiens
Database: Enrichr library COMPARTMENTS Curated 2025
Set type: proteins located in a subcellular compartment
Resource: https://compartments.jensenlab.org/Search

Genes (31):
- ANKRD45 (ankyrin repeat domain 45)
- ARF6 (ARF GTPase 6)
- ECT2 (epithelial cell transforming 2)
- FBXL15 (F-box and leucine rich repeat protein 15)
- FSD1 (fibronectin type III and SPRY domain containing 1)
- HTR3A (5-hydroxytryptamine receptor 3A)
- ICAM2 (intercellular adhesion molecule 2)
- KATNBL1 (katanin regulatory subunit B1 like 1)
- LIMA1 (LIM domain and actin binding 1)
- MASTL (microtubule associated serine/threonine kinase like)
- MEN1 (menin 1)
- MYH10 (myosin heavy chain 10)
- MYH9 (myosin heavy chain 9)
- MYLK (myosin light chain kinase)
- NDE1 (nudE neurodevelopment protein 1)
- OR2A4 (olfactory receptor family 2 subfamily A member 4)
- PKN1 (protein kinase N1)
- PKN2 (protein kinase N2)
- PSD2 (pleckstrin and Sec7 domain containing 2)
- RAB11A (RAB11A, member RAS oncogene family)
- RAB11FIP3 (RAB11 family interacting protein 3)
- RAB11FIP4 (RAB11 family interacting protein 4)
- RACGAP1 (Rac GTPase activating protein 1)
- RALA (RAS like proto-oncogene A)
- RHOB (ras homolog family member B)
- RHOC (ras homolog family member C)
- SEPTIN12 (septin 12)
- SSH1 (slingshot protein phosphatase 1)
- STAMBP (STAM binding protein)
- SVIL (supervillin)
- ZFYVE19 (zinc finger FYVE-type containing 19)
